Organism: Homo sapiens
Source: Human Phenotype Ontology gene annotations

Genes with this phenotype in their diseases (1):
- DIS3L2 (DIS3 like 3'-5' exoribonuclease 2): Perlman syndrome (OMIM:267000)

Phenotype: Distal ileal atresia
Identifier: HP:0200116
Parent terms: is a Ileal atresia
